# cardiac muscle tissue growth involved in heart morphogenesis

Organism: Macaca mulatta
Source: Gene Ontology annotations
Aspect: biological process
Evidence codes: IEA electronic annotation

The developmental growth of cardiac muscle tissue that contributes to the shaping of the heart.

Genes annotated directly (1):
- S1PR1 (sphingosine-1-phosphate receptor 1): involved in, IEA

Identifier: GO:0003245
Parent terms: is a growth involved in heart morphogenesis; is a cardiac muscle tissue growth; part of cardiac muscle tissue morphogenesis
